Organism: Homo sapiens
Source: Enrichr library DisGeNET
Set type: genes associated with a disease
Resource: https://www.disgenet.org

Genes (12):
BDNF C9orf72 CHMP2B GRN MAPT NTRK3 PSEN1 SLC1A1 SQSTM1 TMEM106B TREM2 VCP

Set: Compulsive hoarding
